Relations of Homo sapiens SERPINA4 in MSigDB transcription factor motif sets, through Pathway Commons

SERPINA4 has its expression controlled by HNF1A.